Organism: Homo sapiens
Source: Enrichr library Cancer Cell Line Encyclopedia
Set type: genes highly expressed in a cancer cell line relative to other lines
Resource: https://portals.broadinstitute.org/ccle/home

Genes (114):
- ABCC9 (ATP binding cassette subfamily C member 9)
- APEX2 (apurinic/apyrimidinic endodeoxyribonuclease 2)
- APLN (apelin)
- APOC1P1 (apolipoprotein C1 pseudogene 1)
- C3orf49 (chromosome 3 open reading frame 49)
- CACNG5 (calcium voltage-gated channel auxiliary subunit gamma 5)
- CCDC18 (coiled-coil domain containing 18)
- CCL19 (C-C motif chemokine ligand 19)
- CD101 (CD101 molecule)
- CDH8 (cadherin 8)
- CFAP251 (cilia and flagella associated protein 251)
- CHRNB2 (cholinergic receptor nicotinic beta 2 subunit)
- CLCA2 (chloride channel accessory 2)
- CLCC1 (chloride channel CLIC like 1)
- CNGB1 (cyclic nucleotide gated channel subunit beta 1)
- COL17A1 (collagen type XVII alpha 1 chain)
- COL20A1 (collagen type XX alpha 1 chain)
- CXCL10 (C-X-C motif chemokine ligand 10)
- CXCL11 (C-X-C motif chemokine ligand 11)
- CYP11B2 (cytochrome P450 family 11 subfamily B member 2)
- CYP2A13 (cytochrome P450 family 2 subfamily A member 13)
- CYP3A4 (cytochrome P450 family 3 subfamily A member 4)
- DEFB118 (defensin beta 118)
- DLK2 (delta like non-canonical Notch ligand 2)
- DNTTIP2 (deoxynucleotidyltransferase terminal interacting protein 2)
- DR1 (down-regulator of transcription 1)
- DRC11 (dynein regulatory complex subunit 11)
- DSC3 (desmocollin 3)
- DSG3 (desmoglein 3)
- DUOX1 (dual oxidase 1)
- EVI5 (ecotropic viral integration site 5)
- EVX1 (even-skipped homeobox 1)
- FAM181B (family with sequence similarity 181 member B)
- FBXL14 (F-box and leucine rich repeat protein 14)
- FER1L6-AS1 (FER1L6 antisense RNA 1)
- FHIP1A (FHF complex subunit HOOK interacting protein 1A)
- FOLR3 (folate receptor gamma)
- FRMD8P1 (FERM domain containing 8 pseudogene 1)
- GHRL (ghrelin and obestatin prepropeptide)
- GIPR (gastric inhibitory polypeptide receptor)
- GJB5 (gap junction protein beta 5)
- GJB6 (gap junction protein beta 6)
- GNAI3 (G protein subunit alpha i3)
- GSDMC (gasdermin C)
- HSD17B3 (hydroxysteroid 17-beta dehydrogenase 3)
- HSF4 (heat shock transcription factor 4)
- HTR7 (5-hydroxytryptamine receptor 7)
- IFNK (interferon kappa)
- IFNL1 (interferon lambda 1)
- IGFALS (insulin like growth factor binding protein acid labile subunit)
- IL17C (interleukin 17C)
- IL24 (interleukin 24)
- IL34 (interleukin 34)
- KCNIP3 (potassium voltage-gated channel interacting protein 3)
- KCNJ15 (potassium inwardly rectifying channel subfamily J member 15)
- KLK9 (kallikrein related peptidase 9)
- KRT14 (keratin 14)
- KRT5 (keratin 5)
- KRT6A (keratin 6A)
- KRT6B (keratin 6B)
- KRT6C (keratin 6C)
- LOC100506021
- LOC100506051
- LOC100506206
- LOC100507033
- LOC100507429
- LOC100507575
- LOC100509205
- LOC100652770
- LOC646268
- LOC729164
- LPIN3 (lipin 3)
- LYLDT1 (lysosomal-lipid droplet tether 1)
- MAGEA11 (MAGE family member A11)
- MAP3K10 (mitogen-activated protein kinase kinase kinase 10)
- MGC44328
- MMP10 (matrix metallopeptidase 10)
- MMP12 (matrix metallopeptidase 12)
- MMP13 (matrix metallopeptidase 13)
- MMP3 (matrix metallopeptidase 3)
- MSANTD1 (Myb/SANT DNA binding domain containing 1)
- MYL10 (myosin light chain 10)
- NPBWR1 (neuropeptides B and W receptor 1)
- OASL (2'-5'-oligoadenylate synthetase like)
- OR1D2 (olfactory receptor family 1 subfamily D member 2)
- OR2K2 (olfactory receptor family 2 subfamily K member 2)
- PDZD7 (PDZ domain containing 7)
- PERM1 (PPARGC1 and ESRR induced regulator, muscle 1)
- PRKACG (protein kinase cAMP-activated catalytic subunit gamma)
- PSORS1C1 (psoriasis susceptibility 1 candidate 1)
- PTHLH (parathyroid hormone like hormone)
- RAB3IL1 (RAB3A interacting protein like 1)
- RASGRF1 (Ras protein specific guanine nucleotide releasing factor 1)
- RAX2 (retina and anterior neural fold homeobox 2)
- RDH16 (retinol dehydrogenase 16)
- RSAD2 (radical S-adenosyl methionine domain containing 2)
- RTP3 (receptor transporter protein 3)
- SACK1B (scaffolding CK1 anchoring protein B)
- SAGE1 (sarcoma antigen 1)
- SERPINB13 (serpin family B member 13)
- SERPINB3 (serpin family B member 3)
- SERPINB4 (serpin family B member 4)
- SESN3 (sestrin 3)
- SLC49A3 (solute carrier family 49 member 3)
- SLC71A1 (solute carrier family 71 member 1)
- SPATA8 (spermatogenesis associated 8)
- TBC1D29P (TBC1 domain family member 29, pseudogene)
- TMED5 (transmembrane p24 trafficking protein 5)
- TMPRSS11D (transmembrane serine protease 11D)
- TMPRSS11E (transmembrane serine protease 11E)
- TRAJ28 (T cell receptor alpha joining 28)
- TSKS (testis specific serine kinase substrate)
- TYMP (thymidine phosphorylase)
- WDR47 (WD repeat domain 47)

Gene list: SCABER URINARY TRACT
